Organism: Rattus norvegicus
Source: Gene Ontology annotations
Aspect: biological process
Evidence codes: IBA biological aspect of ancestor; IEA electronic annotation; ISO sequence orthology; ISS sequence or structural similarity

Genes annotated directly (3):
- Vps36 (vacuolar protein sorting 36 homolog): involved in, IEA
- Laptm4b (lysosomal protein transmembrane 4 beta): involved in, ISS; ISO
- Vps28 (VPS28 subunit of ESCRT-I): involved in, IEA

Genes annotated directly: involved in, ISO (8):
- Chmp4b (charged multivesicular body protein 4B)
- Chmp4c (charged multivesicular body protein 4C)
- Dennd10 (DENN domain containing 10)
- Pdcd6ip (programmed cell death 6 interacting protein)
- Rilp (Rab interacting lysosomal protein)
- Sort1 (sortilin 1)
- Vps4a (vacuolar protein sorting 4 homolog A)
- Vps4b (vacuolar protein sorting 4 homolog B)

Genes annotated directly: involved in, IBA (4):
- Chmp1a (charged multivesicular body protein 1A)
- Chmp1b2 (charged multivesicular body protein 1B2)
- Chmp2b (charged multivesicular body protein 2B)
- Chmp3 (charged multivesicular body protein 3)

Further genes annotated to more specific terms (15):
Snf8, Snx32, Mvb12a, Lyst, Rufy4, Vcp, Stam, Ubxn6, Chmp7, AABR07028902.1, Chmp4bl1, Chmp5, Vps25, Ptpn23, Vta1

GO term: endosome transport via multivesicular body sorting pathway
The directed movement of substances from endosomes to lysosomes or vacuoles by a pathway in which molecules are sorted into multivesicular bodies, which then fuse with the target compartment.
Identifier: GO:0032509
Synonyms: endosome transport via MVB sorting pathway
Parent terms: is a endosomal transport; is a multivesicular body sorting pathway
Child terms with annotated genes: endosome to lysosome transport via multivesicular body sorting pathway (9); late endosome to vacuole transport via multivesicular body sorting pathway (11)
